Gene set: MP_ENLARGED_ADRENAL_GLANDS
Species: Mus musculus
Database: MSigDB 2026.2.Mm, Mammalian Phenotype Ontology
Description: increased size of the pair of endocrine glands located above the kidney that are responsible for steroid hormone secretion from the cortex and neurotransmitter (such as epinephrine and norepinephrine) secretion from the medulla
Exact source: MP:0000642

Members (33):
H6pd, Tmem248, Aip, Stk26, Cyp27a1, Cdkn1c, Trabd2b, Wrn, Cyp11a1, Tlr2, Cdkn2c, Lhcgr, Efna5, Brca2, Glrb, 2510009E07Rik, Cyp11b1, Catsper3, Men1, Iqcm, Abca1, Lepr, Tmem35a, Nr3c1, Bmerb1,
Hsd11b1, Cdkn1b, Tgfb1, Fcmr, Apc, Dip2c, Whrn, Hsd17b4
